Organism: Homo sapiens
Source: ChEA3 tissue library, pancreas
Content: genes co-expressed with the factor in samples of this tissue

Co-expressed genes (300):
TGOLN2, SRPRA, C6orf89, SLC6A17, DCTN4, AMIGO1, ZHX3, JAK1, SEC63, SYT11, KLHDC10, OCRL, CYB561D1, ZMYND11, SUSD6, UBE3C, SPRYD3, NCKAP1, ATP6V1B2, DYNLL2, CPNE3, CCDC47, CMTM4, KIF3B, SHISAL1,
MYO1D, PRDM4, BCL2L2, ARL8B, LAMP2, NR3C2, API5, TATDN2, FBXW11, PRPF8, TMX4, TSPYL5, PCDHGA2, SLC23A2, PEX5, CYP2U1, LRP11, CERK, GABRB3, GNB1, ABHD2, ECPAS, PPP2CB, BCL2L13, SLC39A6,
CREBL2, BMI1, PPM1E, PNMA2, PAPSS2, ATP6V0A1, SNAP91, ARCN1, SCAMP5, MID2, PALM2AKAP2, SIK2, PJA2, BPNT2, RNF6, UBR3, SCARB2, EFCAB14, RAB3GAP1, ATRN, TNKS2, IL1R1, ATF6, NRCAM, SOCS5,
RNF19B, PTGR3, SYBU, SOCS7, TUNAR, CHUK, AKAP11, PPP3CB, MEGF9, ACVR1, UBQLN1, IDS, GNAS, FYCO1, TPRG1L, TMEM167B, MAP6, PITRM1, LINC02693, TRIM9, INA, ZFYVE9, SNX9, NPTXR, RAPH1,
NSF, SPIRE1, NUS1, UNC13A, PAFAH1B1, SH3GL2, PTPN11, IL6ST, OSBP, RAVER2, FMN2, SETD7, CHM, VAT1L, ACLY, ANKRD34C, PARM1, DNAJC6, WSB2, NR3C1, MAGEE1, SIK3, EGLN1, CSDE1, RAB14,
MGAT4A, GTF3C4, GOLM2, CPLX2, SYT13, GPR27, SSR1, ATXN1L, ELAPOR1, GLIS3, ANKH, NAP1L2, UFL1, ARHGAP44, MTMR6, MTMR3, SHISA6, PRUNE2, UBL3, CPD, GPD1L, HADHA, CLDN12, CUL3, PAM,
RAB39B, EFR3A, VWA5A, ILRUN, CHRNB2, LMBRD2, PDCD6IP, AP1G1, AHCYL1, XPR1, EPB41L4B, OLFM1, DUSP3, SNX19, KCNMA1, GPRASP3, MFSD6, FYTTD1, TBC1D20, TMED8, CACNG5, DIRAS1, GNG12, PTPN3, SCG2,
TSHZ1, PDZD8, SLC2A13, FITM2, GOLPH3, KIAA0408, KLF11, AFF4, WDR82, SYT4, DENND6A, DIP2B, TEX261, CD93, KIDINS220, LONRF2, AL049829.1, ZNF664, GCG, PCSK1, SEC24D, CERS6, RP11-554D14.2, RCAN2, EPAS1,
NUDT12, NBR1, ENPP4, RP11-73B2.6, FBXO21, CD99L2, HNRNPH2, CLCN3, EFL1, TEX2, SRXN1, PREPL, NPTN, SLC9B2, SYT7, GPR158, SLC9A6, NFASC, ANKRD18EP, RTL6, GNA13, TMED7, CD59, RP11-266L9.6, ARFGAP3,
PNMA1, NFIL3, VOPP1, SGPP1, FNIP2, LMAN1, MMGT1, BMP5, KIF13A, RRAGD, SLC7A2, FOXO1, USO1, KCNK3, TMEM179, NECAP1, DNAJC14, CACNA1B, SERINC1, SLC4A10, SLC30A8, CFAP97, PGRMC2, EDEM1, TBC1D9,
KLHL2, AFTPH, TGFBR3, PLEKHB2, STXBP5, ENSA, CLTC, IFNAR1, SV2A, SLC39A14, MAP2, WDR47, MAP3K2, SLC6A6, SMAD4, MIGA1, DCLK2, SOS2, KDR, CPE, PEG3, GPRASP2, LMBRD1, TMEM181, USP38,
APBA1, EDIL3, KIAA0319, FAM47E-STBD1, PGBD5, WI2-1896O14.1, KLHL12, PCDHB7, NOMO2, PLCXD3, GGA2, CHGB, TP53INP2, CIPC, SCG3, PIK3R4, EDEM3, CRMP1, SPTLC1, TAPT1, GPRASP1, RNF103, ZBTB38, UNC119B, HIPK1

Transcription factor: STAT3 (signal transducer and activator of transcription 3)
